GO term: L-alanine import across plasma membrane
Species: Danio rerio
Database: Gene Ontology annotations
Description: The directed import of L-alanine from the extracellular region across the plasma membrane and into the cytosol.
Identifier: GO:1904273
Parent terms: is a amino acid import across plasma membrane; is a L-alanine transmembrane transport
Aspect: biological process
Evidence codes: IBA biological aspect of ancestor

Genes annotated directly (2):
- si:dkey-202g17.3 (si:dkey-202g17.3): involved in, IBA
- slc3a2a (solute carrier family 3 member 2a): involved in, IBA
